Set: nuclear RNA surveillance
Species: Homo sapiens
Database: Harmonizome dataset GO Biological Process Annotations 2025
Description: The set of processes involved in identifying and degrading defective or aberrant RNAs within the nucleus. (Gene Ontology, GO_0071027)
Link: http://amigo.geneontology.org/amigo/term/GO:0071027
Set type: biological process
Association: gene-biological process associations from curated gene annotations
Measurement: association by literature curation

Genes (14):
EXOSC2 EXOSC9 EXOSC3 XRN1 EXOSC8 EXOSC5 ZC3H4 DXO EXOSC10 EXOSC4 EXOSC7 EXOSC6 ZCCHC7 WDR82
